# GOBP_NEGATIVE_REGULATION_OF_MACROPHAGE_CHEMOTAXIS

Organism: Homo sapiens
Source: MSigDB 2026.2.Hs, GO biological process

negative regulation of macrophage chemotaxis

Members (5):
DDT C5 STAP1 MIF SLAMF8

Exact source: GO:0010760
